GO term: axis specification
Species: Danio rerio
Database: Gene Ontology annotations
Description: The establishment, maintenance and elaboration of a pattern along a line or around a point.
Identifier: GO:0009798
Parent terms: is a pattern specification process
Child terms with annotated genes: embryonic axis specification (23); oocyte axis specification (12); anterior/posterior axis specification (30); dorsal/ventral axis specification (14); specification of axis polarity (2); left/right axis specification (3)
Aspect: biological process
Evidence codes: IMP mutant phenotype

Genes annotated directly (1):
- gdf3 (growth differentiation factor 3): acts upstream of or within, IMP PMID:29140249

Further genes annotated to more specific terms (51):
adar, adnpb, ap2a1, atp6v0d1, axin1, axin2, b4galt5, buc, cactin, caprin2, ccm2, ccm2l, cdx4, cfap20, chrd, ctnnb1, dand5, dctn2, eif4a3, foxh1, gsc, hwa, krit1, lbx2, lhx1a,
map3k3, net1, pld6, pnpla6, pou5f3, prr7, pum1, rap1b, rela, rgs18, ripply1, ripply2, rnf2, setdb2, snx10a, sox19b, stk31, tdrd1, tdrd15, tdrd5, tdrd6a, tdrd6b, tdrd7a, tdrd7b, wnt8a,
yap1
